optic atrophy 10
Homo sapiens, Alliance of Genome Resources disease annotations

An optic atrophy characterized by early-onset optic neuropathy and mitochondrial defects that has material basis in homozygous or compound heterozygous mutation in the RTN4IP1 gene on chromosome 6q21.

Identifier: DOID:0111434
Synonyms: OPA10; optic atrophy 10 with or without ataxia, impaired intellectual development and seizures; OPTIC ATROPHY 10 WITH OR WITHOUT ATAXIA, INTELLECTUAL DISABILITY, AND SEIZURES; optic atrophy 10 with or without ataxia, mental retardation, and seizures; RTN4IP1-RELATED CONDITION; RTN4IP1-related disorders
Parent terms: is a autosomal dominant disease; is a intellectual disability; is a visual epilepsy; is a Ataxia; is a Hereditary Optic Atrophies
Evidence codes: IAGP association of genotype and phenotype

Associated genes (1):
- RTN4IP1 (reticulon 4 interacting protein 1): implicated, IAGP
